# mitochondrial [4Fe-4S] assembly complex

Organism: Homo sapiens
Source: Gene Ontology annotations
Aspect: cellular component
Evidence codes: IDA direct assay; IEA electronic annotation

A protein complex capable of condensing two 2Fe-2S clusters into one 4Fe-4S center in mitochondria. In S. cerevisiae, it consists of Isa1 and Isa2. In humans it consists of ISCA1 and ISCA2. Additional proteins may be present.

Genes annotated directly (2):
- ISCA2 (iron-sulfur cluster assembly 2): part of, IDA PMID:25347204; IEA
- ISCA1 (iron-sulfur cluster assembly 1): part of, IDA PMID:25347204

Identifier: GO:0120510
Synonyms: ISA complex
Parent terms: is a mitochondrial protein-containing complex; is a iron-sulfur cluster assembly complex
